GO term: protein heterooligomerization
Species: Bos taurus
Database: Gene Ontology annotations
Description: The process of creating protein oligomers, compounds composed of a small number, usually between three and ten, of component monomers that are not all identical. Oligomers may be formed by the polymerization of a number of monomers or the depolymerization of a large protein polymer.
Identifier: GO:0051291
Synonyms: protein heterooligomer assembly; protein heterooligomer biosynthesis; protein heterooligomer biosynthetic process; protein heterooligomer formation
Parent terms: is a protein complex oligomerization
Child terms with annotated genes: protein heterotetramerization (12)
Aspect: biological process
Evidence codes: IEA electronic annotation; ISS sequence or structural similarity

Genes annotated directly (6):
- CALHM1 (calcium homeostasis modulator 1): involved in, IEA
- CALHM3 (calcium homeostasis modulator 3): involved in, IEA
- MAT2A (methionine adenosyltransferase 2A): involved in, IEA
- TMEM120A (transmembrane protein 120A): involved in, IEA; ISS
- TMEM120B (transmembrane protein 120B): involved in, ISS
- ZNF746 (zinc finger protein 746): involved in, ISS

Further genes annotated to more specific terms (12):
- CBR4 (carbonyl reductase 4)
- CPSF6 (cleavage and polyadenylation specific factor 6)
- CPSF7 (cleavage and polyadenylation specific factor 7)
- FARSB (phenylalanyl-tRNA synthetase subunit beta)
- GRIA3 (glutamate ionotropic receptor AMPA type subunit 3)
- HSD17B8 (hydroxysteroid 17-beta dehydrogenase 8)
- KRT1 (keratin 1)
- KRT10 (keratin 10)
- NUDT21 (nudix hydrolase 21)
- PKD1 (polycystin 1, transient receptor potential channel interacting)
- PKD2 (polycystin 2, transient receptor potential cation channel)
- RRM1 (ribonucleotide reductase catalytic subunit M1)
